Relations of Homo sapiens H1-5 in MSigDB transcription factor motif sets, through Pathway Commons

H1-5 has its expression controlled by FOXA1; NFIL3.